M.drpaa
Caenorhabditis elegans, Alliance of Genome Resources curated wild-type expression

post-embryonic cell of pedigree M.drpaa, only present in male.

Identifier: WBbt:0007174
Parent terms: is a post-embryonic cell; is a male sex myoblast

Genes expressed here (5):
- ceh-34 (Homeobox protein ceh-34): (Nematoda Life Stage, in situ reporter) PMID:19427847
- cye-1 (G1/S-specific cyclin-E): (Nematoda Life Stage, immunohistochemistry) PMID:12606285
- dig-1 (Mesocentin): (Nematoda Life Stage, in situ reporter) PMID:16887823
- egl-15 (Myoblast growth factor receptor egl-15;receptor protein-tyrosine kinase): (Nematoda Life Stage, immunohistochemistry) PMID:15115754
- unc-73 (CRAL-TRIO domain-containing protein;DH domain-containing protein;Rho guanine nucleotide exchange factor 26;Triple functional domain protein): (Nematoda Life Stage, in situ reporter) PMID:9529254
